Organism: Mus musculus
Source: miEAA, miRTarBase mature

microRNAs (1):
- mmu-miR-30e-5p

microRNA set: Slc6a15
